Organism: Xenopus laevis
Source: Alliance of Genome Resources disease annotations
Evidence codes: IEA electronic annotation

Associated genes (2):
- tubgcp4.L (tubulin gamma complex component 4 L homeolog): implicated via orthology, IEA based on TUBGCP4 (Hsa)
- tubgcp4.S (tubulin gamma complex component 4 S homeolog): implicated via orthology, IEA based on TUBGCP4 (Hsa)

Disease: microcephaly and chorioretinopathy 3
A syndrome that is characterized by congenital microcephaly and chorioretinal dysplasia associated with poor vision and nystagmus and has material basis in compound heterozygous mutation in the TUBGCP4 gene.
Identifier: DOID:0080107
Synonyms: AUTOSOMAL RECESSIVE CHORIORETINOPATHY-MICROCEPHALY SYNDROME; MCCRP3; Microcephaly and Chorioretinopathy, Autosomal Recessive, 3; TUBGCP4-RELATED CONDITION; TUBGCP4-RELATED DISORDERS
Parent terms: is a autosomal recessive disease; is a Microcephaly and Chorioretinopathy
